Organism: Drosophila melanogaster
Source: Gene Ontology annotations
Aspect: molecular function
Evidence codes: IBA biological aspect of ancestor; IEA electronic annotation; ISS sequence or structural similarity; NAS non-traceable author statement

Genes annotated directly (1):
- AGBE: enables, NAS (part of glycogen biosynthetic process) PMID:30918052; IEA; ISS; IBA

GO term: 1,4-alpha-glucan branching enzyme activity
Catalysis of the transfer of a segment of a (1->4)-alpha-D-glucan chain to a primary hydroxyl group in a similar glucan chain.
Identifier: GO:0003844
Synonyms: 1,4-alpha-D-glucan:1,4-alpha-D-glucan 6-alpha-D-(1,4-alpha-D-glucano)-transferase activity; 1,4-glucan-6-(1,4-glucano)-transferase activity
Parent terms: is a hexosyltransferase activity
